Spinal canal stenosis
Homo sapiens, DisGeNET, all sources

UMLS: C1861329
Class: Anatomical Abnormality

Score 0.1 to 0.3 (23):
- AKT1 (AKT serine/threonine kinase 1)
- RERE (arginine-glutamic acid dipeptide repeats)
- DMP1 (dentin matrix acidic phosphoprotein 1)
- FBN1 (fibrillin 1)
- FGFR3 (fibroblast growth factor receptor 3)
- GABRD (gamma-aminobutyric acid type A receptor subunit delta)
- IDUA (alpha-L-iduronidase)
- PDE4D (phosphodiesterase 4D)
- ENPP1 (ectonucleotide pyrophosphatase/phosphodiesterase 1)
- PHEX (phosphate regulating endopeptidase X-linked)
- PRKAR1A (protein kinase cAMP-dependent type I regulatory subunit alpha)
- SKI (SKI proto-oncogene)
- TBCE (tubulin folding cofactor E)
- FGF23 (fibroblast growth factor 23)
- KCNAB2 (potassium voltage-gated channel subfamily A regulatory beta subunit 2)
- AIP (AHR interacting HSP90 co-chaperone)
- NOG (noggin)
- DYM (dymeclin)
- IARS2 (isoleucyl-tRNA synthetase 2, mitochondrial)
- PRDM16 (PR/SET domain 16)
- ADAMTS10 (ADAM metallopeptidase with thrombospondin type 1 motif 10)
- GPR101 (G protein-coupled receptor 101)
- RIPPLY2 (ripply transcriptional repressor 2)

Score below 0.1, mostly text-mined (12):
BMP2, BMP7, SERPING1, CALCA, CD6, CD38, HPT, ABCB1, TGFB1, TTR, SQSTM1, KIF21A
